PMC10606123__F1
Homo sapiens, Harmonizome dataset PFOCR Pathway Figure Associations 2024

Underlying mechanism of histone deacetylases in regulating ovarian cancer metastasis (Pathway Figure Optical Character Recognition, )

Study: PMC10606123
Link: https://pfocr.wikipathways.org/figures/PMC10606123__F1.html
Set type: pathway
Association: protein-pathway associations extracted from figures in published literature
Measurement: association by literature curation

Genes (11):
HDAC5, HDAC3, CTNNB1, SIRT3, FOXA1, HDAC6, HDAC4, KLF4, SIRT1, HMGB1, HDAC9
